protein polyubiquitination
Candida albicans SC5314, Gene Ontology annotations

Addition of multiple ubiquitin groups to a protein, forming a ubiquitin chain.

Identifier: GO:0000209
Synonyms: protein polyubiquitinylation; protein polyubiquitylation
Parent terms: is a protein ubiquitination
Child terms with annotated genes: protein K63-linked ubiquitination (2); protein K11-linked ubiquitination (5)
Aspect: biological process
Evidence codes: IBA biological aspect of ancestor; IEA electronic annotation

Genes annotated directly (2):
- CAALFM_C304420WA (putative E3 ubiquitin-protein ligase): acts upstream of or within, IEA
- CAALFM_C306040WA (uncharacterized protein): acts upstream of or within, IEA

Genes annotated directly: involved in, IBA (21):
CAALFM_C100540CA, UBC4, CDC34, CAALFM_C400500WA, CAALFM_C304970CA, PEX4, CAALFM_C405250WA, CAALFM_C305680WA, UBC8, TUP1, CAALFM_C302770CA, CAALFM_C100530CA, UBC15, BUL4, CAALFM_C401560CA, RAD6, CAALFM_C206120CA, UBC7, CAALFM_CR01170WA, BUL1, CAALFM_C604280WA

Further genes annotated to more specific terms (7):
- APC1 (anaphase promoting complex subunit 1)
- CAALFM_C107850CA (anaphase promoting complex subunit)
- CAALFM_C306810WA (anaphase promoting complex subunit 2)
- CAALFM_C405220CA (anaphase promoting complex subunit 5)
- CAALFM_C500060CA (anaphase promoting complex subunit 4)
- MMS2
- UBC13
